Structure: renal vesicle
Species: Mus musculus
Database: Alliance of Genome Resources curated wild-type expression
Identifier: EMAPA:27678
Parent terms: part of metanephros; part of renal cortex; part of early nephron; part of early tubule
Child terms with annotated genes: renal connecting segment of renal vesicle (19); proximal renal vesicle (23); distal renal vesicle (36)
Aspect: anatomical structure

Genes expressed here (191):
- 9230104K21Rik: (TS23, RNA in situ)
- Adgra3: (TS26, RNA in situ)
- Aggf1: (TS27, RNA in situ)
- Aldh7a1: (TS26, RNA in situ)
- Aldh9a1: (TS26, RNA in situ)
- Amph: (TS26, RNA in situ)
- Ano1 (anoctamin 1, calcium activated chloride channel): (TS23, RNA in situ)
- Apc: (TS23, RNA in situ) PMID:21267068
- Arf6: (TS23, RNA in situ) PMID:21069828; (TS21, RNA in situ) PMID:21069828
- Bach2: (TS23, RNA in situ)
- Bach2os: (TS23, RNA in situ)
- Baz2a: (TS23, RNA in situ)
- Bcl9: (TS23, RNA in situ) PMID:21267068
- Bmp2: (TS23, RNA in situ) PMID:21386911; (TS23, RNA in situ)
- C1qbp: (TS23, RNA in situ)
- Cadm1: (TS26, RNA in situ)
- Casp4: (TS23, RNA in situ)
- Cbln4 (cerebellin 4 precursor protein): (TS23, RNA in situ)
- Ccdc86: (TS23, RNA in situ); (TS23, RNA in situ) PMID:21386911
- Ccnd1: (TS23, RNA in situ); (TS21, RNA in situ) PMID:24550112
- Cd2ap: (TS25, immunohistochemistry) PMID:10913159
- Cdc42: (TS23, RNA in situ) PMID:21267068
- Cdh1: (TS20, immunohistochemistry) PMID:17615577; (TS23, immunohistochemistry) PMID:17615577
- Cdh4: (TS23, RNA in situ); (TS27, RNA in situ); 1 more
- Cdh6: (TS23, RNA in situ)
- Cep164: (TS27, knock-in reporter) PMID:31990917
- Chd4: (TS23, immunohistochemistry) PMID:23201013
- Cldn6: (TS23, RNA in situ)
- Clu: (TS26, RNA in situ)
- Cpb2: (TS23, RNA in situ)
- Csnk1e: (TS23, RNA in situ) PMID:21267068
- Csnk1g2: (TS23, RNA in situ) PMID:21267068
- Ctnnb1: (TS23, RNA in situ) PMID:21267068
- Ctnnbip1: (TS21, immunohistochemistry) PMID:17803964; (TS20, immunohistochemistry) PMID:17803964
- Ctsh: (TS23, RNA in situ) PMID:18346943
- Cux1: (TS21, RNA in situ) PMID:8840273
- Cyp1b1: (TS23, RNA in situ)
- Dkk1 (dickkopf WNT signaling pathway inhibitor 1): (TS21, RNA in situ) PMID:17610272; (TS24, RNA in situ) PMID:17610272; 4 more
- Dkk4: (TS23, RNA in situ) PMID:21267068
- Dll1: (TS23, RNA in situ); (TS23, RNA in situ) PMID:18346943; 2 more
- Dnmt1: (TS23, RNA in situ) PMID:30518531
- Dpf3: (TS23, RNA in situ)
- Dstyk: (TS21, immunohistochemistry) PMID:35216141; (TS23, immunohistochemistry) PMID:35216141
- Dusp6: (TS23, RNA in situ)
- Dvl1: (TS23, RNA in situ) PMID:21267068
- Dvl3 (dishevelled segment polarity protein 3): (TS23, RNA in situ) PMID:21267068
- Dzip1: (TS23, RNA in situ)
- Eda2r: (TS21, immunohistochemistry) PMID:40650197; (TS23, immunohistochemistry) PMID:40650197
- Edaradd: (TS23, RNA in situ); (TS23, RNA in situ) PMID:21386911
- Egr1: (TS23, RNA in situ)
- Elavl1: (TS23, RNA in situ); (TS23, RNA in situ) PMID:21386911
- Elk4: (TS27, RNA in situ)
- Emx2: (TS23, RNA in situ)
- Esrra: (TS23, RNA in situ)
- Etv4: (TS23, RNA in situ)
- Eya1: (TS20, immunohistochemistry) PMID:35178390; (TS27, RNA in situ)
- Eya4: (TS23, RNA in situ)
- Ezr: (TS27, immunohistochemistry) PMID:27542690
- Fgf8: (TS21, RNA in situ) PMID:24550112
- Fgfr1: (TS23, immunohistochemistry) PMID:35216141; (TS21, immunohistochemistry) PMID:35216141
- Fgfr2: (TS21, immunohistochemistry) PMID:35216141; (TS23, immunohistochemistry) PMID:35216141
- Fn1: (TS20, immunohistochemistry) PMID:8937746
- Frzb: (TS23, RNA in situ) PMID:21267068
- Fstl1: (TS22, RNA in situ) PMID:17129766
- Fzd10: (TS23, RNA in situ) PMID:21267068
- Fzd3: (TS23, RNA in situ) PMID:21267068
- Fzd4: (TS23, RNA in situ) PMID:21267068
- Ggt1: (TS21, immunohistochemistry) PMID:2891746
- Gja1: (TS23, RNA in situ)
- Gm3134: (TS23, RNA in situ)
- Got2: (TS26, RNA in situ)
- Gpc3: (TS23, RNA in situ)
- Gpr176: (TS23, RNA in situ)
- Gpx2: (TS21, RNA in situ) PMID:21323725
- Greb1: (TS23, RNA in situ)
- Gss: (TS26, RNA in situ)
- Hes5: (TS23, RNA in situ) PMID:19000842
- Hey1: (TS26, RNA in situ)
- Heyl: (TS23, RNA in situ)
- Hmgb1 (high mobility group box 1): (TS27, RNA in situ)
- Hmgb2: (TS27, RNA in situ)
- Hnf1b: (TS23, immunohistochemistry) PMID:29449451; (TS23, RNA in situ)
- Hoxa10: (TS20, RNA in situ); (TS23, RNA in situ)
- Id1: (TS23, RNA in situ)
- Id2: (TS23, RNA in situ)
- Id3: (TS23, RNA in situ)
- Igsf5: (TS26, RNA in situ)
- Ing4: (TS27, RNA in situ)
- Iqgap1 (IQ motif containing GTPase activating protein 1): (TS23, RNA in situ) PMID:19000842
- Itga8: (TS23, immunohistochemistry) PMID:40101650; (TS21, immunohistochemistry) PMID:40101650
- Jag1: (TS23, immunohistochemistry) PMID:29449451; (TS21, immunohistochemistry) PMID:24550112; 2 more
- Kcnj1: (TS23, RNA in situ)
- Khsrp: (TS23, RNA in situ)
- Kif5c: (TS21, RNA in situ)
- Kremen1: (TS23, RNA in situ) PMID:21267068; (TS23, RNA in situ) PMID:18346943
- Krt23: (TS26, RNA in situ)
- Lef1: (TS21, RNA in situ) PMID:24550112; (TS27, immunohistochemistry) PMID:29449451; 3 more
- Lgr6: (TS21, knock-in reporter) PMID:33848015; (TS27, knock-in reporter) PMID:33848015
- Lhx1 (LIM homeobox protein 1): (TS27, RNA in situ); (TS21, RNA in situ) PMID:7909459; 9 more
- Lig1: (TS26, RNA in situ)
- Lrp5: (TS23, RNA in situ) PMID:21267068
- Lrp6: (TS23, RNA in situ) PMID:21267068
- Ltbp1: (TS23, RNA in situ)
- Lzts2: (TS23, RNA in situ) PMID:21949185
- Macroh2a1: (TS26, RNA in situ)
- Mafb: (TS23, immunohistochemistry) PMID:29449451
- Map3k7: (TS26, RNA in situ)
- Mapk1: (TS23, immunohistochemistry) PMID:35216141; (TS21, immunohistochemistry) PMID:35216141
- Mapk3: (TS21, immunohistochemistry) PMID:35216141; (TS23, immunohistochemistry) PMID:35216141
- Mdk: (TS26, RNA in situ)
- Mdm2: (TS22, immunohistochemistry) PMID:21420949
- Mif: (TS26, RNA in situ)
- Mir9-2hg (Mir9-2 host gene): (TS23, RNA in situ)
- Mki67: (TS27, immunohistochemistry) PMID:21949185
- Mta1: (TS27, RNA in situ)
- Mtor: (TS21, immunohistochemistry) PMID:35216141; (TS23, immunohistochemistry) PMID:35216141
- Mxi1: (TS23, RNA in situ)
- Myc: (TS23, RNA in situ)
- Mycn: (TS23, RNA in situ) PMID:28993399; (TS27, RNA in situ) PMID:28993399
- Nampt: (TS23, RNA in situ)
- Ncam1: (TS27, immunohistochemistry) PMID:19581823; (TS27, immunohistochemistry) PMID:27542690; 2 more
- Ncam2: (TS21, immunohistochemistry) PMID:24550112
- Nectin1: (TS23, immunohistochemistry) PMID:19116242
- Nectin2: (TS23, immunohistochemistry) PMID:19116242; (TS26, immunohistochemistry) PMID:19116242
- Nectin3: (TS23, immunohistochemistry) PMID:19116242
- Nedd4: (TS22, immunohistochemistry) PMID:22768111
- Nek1 (NIMA (never in mitosis gene a)-related expressed kinase 1): (TS21, immunohistochemistry) PMID:25030234
- Ngfr: (TS21, immunohistochemistry) PMID:9054500
- Niban1: (TS23, RNA in situ)
- Notch1: (TS21, immunohistochemistry) PMID:17685488
- Nphs1: (TS23, immunohistochemistry) PMID:35216141
- Npy: (TS27, RNA in situ); (TS23, RNA in situ); 2 more
- Ntn1: (TS20, knock-in reporter) PMID:40578544
- Nuak1: (TS26, RNA in situ)
- Papss2: (TS23, RNA in situ)
- Pard3: (TS26, immunohistochemistry) PMID:19116242
- Pard6b: (TS27, immunohistochemistry) PMID:27542690
- Pax2: (TS27, immunohistochemistry); (TS23, immunohistochemistry) PMID:23201013; 1 more
- Pax8: (TS23, immunohistochemistry) PMID:29449451; (TS23, RNA in situ); 2 more
- Pcdh15: (TS22, RNA in situ) PMID:11429292
- Pcdh19: (TS26, RNA in situ) PMID:16682261
- Pcsk9: (TS23, RNA in situ)
- Podxl (podocalyxin-like): (TS27, immunohistochemistry) PMID:27542690
- Podxl2: (TS27, immunohistochemistry) PMID:27542690
- Pole3: (TS27, RNA in situ)
- Pou3f1: (TS23, RNA in situ)
- Pou3f3: (TS23, RNA in situ)
- Preb: (TS27, RNA in situ)
- Prkci: (TS27, immunohistochemistry) PMID:27542690
- Ptch1: (TS27, RNA in situ)
- Ptpro (protein tyrosine phosphatase receptor type O): (TS23, RNA in situ)
- Pygo2: (TS23, RNA in situ) PMID:21267068
- Rab11a: (TS27, immunohistochemistry) PMID:27542690
- Rab11b: (TS27, immunohistochemistry) PMID:27542690
- Rassf2: (TS23, RNA in situ)
- Rela: (TS27, RNA in situ)
- Rem1: (TS23, RNA in situ)
- Rian: (TS23, RNA in situ) PMID:21855964
- Saa2: (TS20, immunohistochemistry) PMID:19321596
- Sall1: (TS23, RNA in situ)
- Sdhd (succinate dehydrogenase complex, subunit D, integral membrane protein): (TS26, RNA in situ)
- Sema5a: (TS23, RNA in situ)
- Sfrp2 (secreted frizzled-related protein 2): (TS23, RNA in situ) PMID:21267068
- Sim1: (TS23, RNA in situ) PMID:16545622
- Sirt1: (TS22, immunohistochemistry) PMID:21054562
- Six2: (TS27, immunohistochemistry) PMID:29449449; (TS27, immunohistochemistry) PMID:21963425; 4 more
- Slc12a2: (TS22, RNA in situ) PMID:16814616
- Slc32a1: (TS23, RNA in situ); (TS23, RNA in situ) PMID:21386911
- Sncaip: (TS23, RNA in situ)
- Sox4: (TS27, RNA in situ)
- Sox9 (SRY (sex determining region Y)-box 9): (TS27, RNA in situ); (TS27, RNA in situ) PMID:21963425; 2 more
- Sparc: (TS23, RNA in situ)
- Stard4 (StAR related lipid transfer domain containing 4): (TS23, RNA in situ)
- Sult1d1: (TS23, RNA in situ)
- Svopl: (TS23, RNA in situ)
- Tes: (TS23, RNA in situ)
- Tfap2b: (TS23, RNA in situ)
- Tfrc: (TS21, RNA in situ) PMID:19154717; (TS23, RNA in situ) PMID:19154717
- Tle5: (TS23, RNA in situ) PMID:21267068
- Tmem100: (TS28, RNA in situ) PMID:21963425; (TS27, RNA in situ); 2 more
- Traf7: (TS21, immunohistochemistry) PMID:40650197; (TS23, immunohistochemistry) PMID:40650197
- Trim44: (TS27, RNA in situ)
- Trip6: (TS27, RNA in situ)
- Tspan18: (TS23, RNA in situ) PMID:19000842
- Ube2k: (TS23, immunohistochemistry) PMID:35216141; (TS21, immunohistochemistry) PMID:35216141
- Vangl2: (TS23, immunohistochemistry) PMID:40101650; (TS21, immunohistochemistry) PMID:40101650
- Vcan: (TS23, RNA in situ)
- Wfdc2: (TS23, RNA in situ)
- Wnt4: (TS20, RNA in situ) PMID:35178390; (TS23, RNA in situ) PMID:29449451; 11 more
- Wt1: (TS26, immunohistochemistry) PMID:17425782; (TS23, RNA in situ); 11 more
- Zeb1: (TS23, RNA in situ) PMID:18346943

Further genes annotated to more specific terms (2):
Foxc2, Gata3
